Gene set: Creutzfeldt-Jakob Syndrome
Species: Homo sapiens
Database: Enrichr library PhenGenI Association 2021
Set type: genes mapped to variants associated with a trait
Resource: https://www.ncbi.nlm.nih.gov/gap/phegeni

Genes (11):
GRM8, LGR5, MTMR7, NANOGNBP1, NPAS2, PKNOX2, PRND, PRNP, RPL3P9, THAP12P7, TSPAN8
